Gene set: CPEB1
Species: Homo sapiens
Database: Harmonizome dataset Pathway Commons Protein-Protein Interactions
Description: cytoplasmic polyadenylation element binding protein 1. This gene encodes a member of the cytoplasmic polyadenylation element binding protein family. This highly conserved protein binds to a specific RNA sequence, called the cytoplasmic polyadenylation element, found in the 3' untranslated region of some mRNAs. The encoded protein functions in both the cytoplasm and the nucleus. It is involved in the regulation of mRNA translation, as well as processing of the 3' untranslated region, and may play a role in cell proliferation and tumorigenesis. Alternative splicing results in multiple transcript variants. [provided by RefSeq, Jan 2014] (NCBI Entrez Gene Database, 64506)
Link: http://www.ncbi.nlm.nih.gov/gene/64506
Set type: interacting protein
Association: protein-protein associations from low-throughput or high-throughput protein-protein interaction data
Measurement: association by data aggregation

Genes (5):
- APP (amyloid beta precursor protein)
- DYNLRB1 (dynein light chain roadblock-type 1)
- KIF1B (kinesin family member 1B)
- MAP2 (microtubule associated protein 2)
- SLC16A7 (solute carrier family 16 member 7)
